Foxo3
Mus musculus, miEAA, TransmiR Transcription factors precursor

microRNAs (13):
- mmu-mir-101c
- mmu-mir-1192
- mmu-mir-12201
- mmu-mir-1934
- mmu-mir-26a-2
- mmu-mir-3064
- mmu-mir-546
- mmu-mir-6236
- mmu-mir-7017
- mmu-mir-707
- mmu-mir-7087
- mmu-mir-7236
- mmu-mir-874
